Compound: WAY-335117
Species: Homo sapiens
Database: Probes & Drugs

Targets (10):
- SMN1 (survival of motor neuron 1, telomeric): biochemical pActivity 5.45
- RAB9A (RAB9A, member RAS oncogene family): biochemical pActivity 6.2
- ALDH1A1 (aldehyde dehydrogenase 1 family member A1): biochemical pActivity 4.65
- TSHR (thyroid stimulating hormone receptor): biochemical pActivity 5.4
- AMPC: biochemical pActivity 6.45
- MAPT (microtubule associated protein tau): biochemical pActivity 4.8
- USP2 (ubiquitin specific peptidase 2): biochemical pActivity 4.7
- HSD17B10 (hydroxysteroid 17-beta dehydrogenase 10): biochemical pActivity 4.4
- LMNA (lamin A/C): biochemical pActivity 5.0
- NPC1 (NPC intracellular cholesterol transporter 1): biochemical pActivity 6.0
